Nut Midline Carcinoma
Homo sapiens, Harmonizome dataset DisGeNET Gene-Disease Associations

Link: https://www.disgenet.org/browser/0/1/0/C1707291
Set type: disease
Association: gene-disease associations curated from genetic association studies
Measurement: genetic association by data aggregation from genome-wide association and other genetic association studies

Genes (29):
- AFP (alpha fetoprotein)
- BRD2 (bromodomain containing 2)
- BRD4 (bromodomain containing 4)
- CCNT1 (cyclin T1)
- CD274 (CD274 molecule)
- CDK4 (cyclin dependent kinase 4)
- CDK9 (cyclin dependent kinase 9)
- CDKN2A (cyclin dependent kinase inhibitor 2A)
- CIC (capicua transcriptional repressor)
- DNER (delta/notch like EGF repeat containing)
- EGFR (epidermal growth factor receptor)
- EP300 (EP300 lysine acetyltransferase)
- EZH2 (enhancer of zeste 2 polycomb repressive complex 2 subunit)
- HDAC9 (histone deacetylase 9)
- MYC (MYC proto-oncogene, bHLH transcription factor)
- NSD3 (nuclear receptor binding SET domain protein 3)
- NUTM1 (NUT midline carcinoma family member 1)
- PIK3CA (phosphatidylinositol-4,5-bisphosphate 3-kinase catalytic subunit alpha)
- PIK3CB (phosphatidylinositol-4,5-bisphosphate 3-kinase catalytic subunit beta)
- PIK3CD (phosphatidylinositol-4,5-bisphosphate 3-kinase catalytic subunit delta)
- PIK3CG (phosphatidylinositol-4,5-bisphosphate 3-kinase catalytic subunit gamma)
- ROS1 (ROS proto-oncogene 1, receptor tyrosine kinase)
- SF3B1 (splicing factor 3b subunit 1)
- SMARCA4 (SWI/SNF related BAF chromatin remodeling complex subunit ATPase 4)
- SMARCB1 (SWI/SNF related BAF chromatin remodeling complex subunit B1)
- SOX2 (SRY-box transcription factor 2)
- SYP (synaptophysin)
- TP63 (tumor protein p63)
- ZNF532 (zinc finger protein 532)
